C/EBP complex (GO:1990647)
Mus musculus, miEAA, GO Annotations indirect mature

microRNAs (11):
mmu-miR-101a-3p mmu-miR-101b-3p mmu-miR-124-3p mmu-miR-144-3p mmu-miR-155-5p mmu-miR-329-3p mmu-miR-362-3p mmu-miR-466i-3p mmu-miR-466m-3p mmu-miR-466o-3p mmu-miR-690
